microRNA set: GAS5
Species: Homo sapiens
Database: miEAA, miRTarBase mature

microRNAs (2):
- hsa-miR-21-5p
- hsa-miR-222-3p
